N-ARACHIDONOYLGLYCINE
Homo sapiens, DGIdb

Targets (19):
- ALOX15 (arachidonate 15-lipoxygenase): DTC
- ALOX15B (arachidonate 15-lipoxygenase type B): DTC
- APEX1 (apurinic/apyrimidinic endodeoxyribonuclease 1): DTC
- CBX1 (chromobox 1): DTC
- EHMT2 (euchromatic histone lysine methyltransferase 2): DTC
- GPR18 (G protein-coupled receptor 18): agonist; GuideToPharmacology
- HPGD (15-hydroxyprostaglandin dehydrogenase): DTC
- HSD17B10 (hydroxysteroid 17-beta dehydrogenase 10): DTC
- KAT2A (lysine acetyltransferase 2A): DTC
- KDM4E (lysine demethylase 4E): DTC
- LPAR5 (lysophosphatidic acid receptor 5): agonist; GuideToPharmacology
- POLB (DNA polymerase beta): DTC
- POLH (DNA polymerase eta): DTC
- POLI (DNA polymerase iota): DTC
- POLK (DNA polymerase kappa): DTC
- RECQL (RecQ like helicase): DTC
- TDP1 (tyrosyl-DNA phosphodiesterase 1): DTC
- USP1 (ubiquitin specific peptidase 1): DTC
- VDR (vitamin D receptor): DTC
